Organism: Homo sapiens
Source: Comparative Toxicogenomics Database

Marker or mechanism genes (30):
- BCL2 (BCL2 apoptosis regulator): PMID 23274713
- CAT (catalase): PMID 23274713
- COL3A1 (collagen type III alpha 1 chain): PMID 23274713
- CYP2E1 (cytochrome P450 family 2 subfamily E member 1): PMID 20843640
- IL6 (interleukin 6): PMID 23274713
- MBOAT7 (membrane bound acylglycerophosphatidylinositol O-acyltransferase MBOAT7): PMID 26482880
- MIR141 (microRNA 141): PMID 28545106
- MIR17 (microRNA 17): PMID 28545106
- MIR193B (microRNA 193b): PMID 28545106
- MIR338 (microRNA 338): PMID 28545106
- MIR3615 (microRNA 3615): PMID 28545106
- MIR421 (microRNA 421): PMID 28545106
- MIR423 (microRNA 423): PMID 28545106
- MIR483 (microRNA 483): PMID 28545106
- MIR484 (microRNA 484): PMID 28545106
- MIR532 (microRNA 532): PMID 28545106
- MIR589 (microRNA 589): PMID 28545106
- MIR629 (microRNA 629): PMID 28545106
- MIR885 (microRNA 885): PMID 28545106
- MIR93 (microRNA 93): PMID 28545106
- MMP2 (matrix metallopeptidase 2): PMID 23274713
- MPO (myeloperoxidase): PMID 19731237, 23274713
- PNPLA3 (patatin like domain 3, 1-acylglycerol-3-phosphate O-acyltransferase): PMID 19946271, 26482880
- RELA (RELA proto-oncogene, NF-kB subunit): PMID 23274713
- SMAD3 (SMAD family member 3): PMID 23274713
- SOD2 (superoxide dismutase 2): PMID 19731237
- TGFB1 (transforming growth factor beta 1): PMID 23274713
- TIMP1 (TIMP metallopeptidase inhibitor 1): PMID 23274713
- TM6SF2 (transmembrane 6 superfamily member 2): PMID 26482880
- TNF (tumor necrosis factor): PMID 23274713

Disease: Liver Cirrhosis, Alcoholic
Identifier: MESH:D008104
